Organism: Aspergillus nidulans FGSC A4
Source: Gene Ontology annotations
Aspect: molecular function
Evidence codes: IBA biological aspect of ancestor

Genes annotated directly (2):
- ANIA_04295 (putative mitochondrial protein sorting (Msf1)): enables, IBA
- ANIA_10983 (MSF1 domain protein): enables, IBA

GO term: phosphatidic acid transfer activity
Removes a phosphatidic acid from a membrane or a monolayer lipid particle, transports it through the aqueous phase while protected in a hydrophobic pocket, and brings it to an acceptor membrane or lipid particle. Phosphatidic acid refers to a glycophospholipids with, in general, a saturated fatty acid bonded to carbon-1, an unsaturated fatty acid bonded to carbon-2, and a phosphate group bonded to carbon-3.
Identifier: GO:1990050
Synonyms: intermembrane PA transfer activity; phosphatidic acid carrier activity
Parent terms: is a phospholipid transfer activity
